Organism: Sus scrofa
Source: Gene Ontology annotations
Aspect: cellular component
Evidence codes: IEA electronic annotation

Genes annotated directly: located in, IEA (4):
- BICD2 (BICD cargo adaptor 2)
- RGPD4 (RANBP2 like and GRIP domain containing 4)
- TNPO3 (transportin 3)
- XPO1 (exportin 1)

GO term: annulate lamellae
Stacks of endoplasmic reticulum (ER) membranes containing a high density of nuclear pores, thought to form from excess nuclear membrane components, that have been described in a number of different cells. Annulate lamellar membranes are continuous with and embedded within the ER.
Identifier: GO:0005642
Parent terms: is a membrane; part of nuclear outer membrane-endoplasmic reticulum membrane network
